# signaling receptor binding

Organism: Homo sapiens
Source: miEAA, miRPathDB GO Molecular function mature

microRNAs (30):
hsa-miR-203a-3p, hsa-miR-34a-5p, hsa-miR-451a, hsa-miR-4495, hsa-miR-145-5p, hsa-miR-133b, hsa-miR-491-5p, hsa-miR-200c-3p, hsa-miR-29b-3p, hsa-miR-335-5p, hsa-miR-199a-5p, hsa-miR-6716-3p, hsa-miR-429, hsa-miR-206, hsa-miR-486-3p, hsa-miR-223-3p, hsa-miR-214-3p, hsa-miR-126-3p, hsa-miR-221-3p, hsa-miR-125a-5p, hsa-miR-205-5p, hsa-miR-23a-3p, hsa-miR-200b-3p, hsa-miR-146a-5p, hsa-miR-29a-3p,
hsa-miR-21-5p, hsa-miR-26a-5p, hsa-let-7g-3p, hsa-miR-200a-3p, hsa-miR-155-3p
